positive regulation of phosphatase activity
Pseudomonas aeruginosa PAO1, Gene Ontology annotations

Any process that increases the rate or frequency of phosphatase activity. Phosphatases catalyze the hydrolysis of phosphoric monoesters, releasing inorganic phosphate.

Identifier: GO:0010922
Parent terms: is a regulation of phosphatase activity; is a positive regulation of dephosphorylation; is a positive regulation of hydrolase activity
Aspect: biological process
Evidence codes: IMP mutant phenotype

Genes annotated directly (1):
- gbdR (protein GbdR): involved in, IMP PMID:19103776
